# TEP1

Organism: Homo sapiens
Source: Harmonizome dataset Pathway Commons Protein-Protein Interactions
Set type: interacting protein
Association: protein-protein associations from low-throughput or high-throughput protein-protein interaction data
Measurement: association by data aggregation

telomerase-associated protein 1. This gene product is a component of the ribonucleoprotein complex responsible for telomerase activity which catalyzes the addition of new telomeres on the chromosome ends. The telomerase-associated proteins are conserved from ciliates to humans. [provided by RefSeq, Jul 2008] (NCBI Entrez Gene Database, 7011)

Genes (10):
- TERF2 (telomeric repeat binding factor 2)
- RO60 (Ro60, Y RNA binding protein)
- ATN1 (atrophin 1)
- TERT (telomerase reverse transcriptase)
- PRKCA (protein kinase C alpha)
- TP53 (tumor protein p53)
- MVP (major vault protein)
- BLM (BLM RecQ like helicase)
- PARP4 (poly(ADP-ribose) polymerase family member 4)
- UBC (ubiquitin C)

Link: http://www.ncbi.nlm.nih.gov/gene/7011
